Organism: Rattus norvegicus
Source: Gene Ontology annotations
Aspect: cellular component
Further genes annotated only to more specific terms: 15239
Evidence codes: ISS sequence or structural similarity

Genes annotated directly (1):
- Slc23a1 (solute carrier family 23 member 1): located in, ISS

GO term: intracellular organelle
Organized structure of distinctive morphology and function, occurring within the cell. Includes the nucleus, mitochondria, plastids, vacuoles, vesicles, ribosomes and the cytoskeleton. Excludes the plasma membrane.
Identifier: GO:0043229
Parent terms: is a organelle; part of intracellular anatomical structure
Child terms with annotated genes: extrinsic component of organelle membrane (45); organelle envelope (1303); organelle subcompartment (1554); intracellular membrane-bounded organelle (13757); intracellular membraneless organelle (6808); intracellular organelle lumen (5726)
